# Defective GIF causes intrinsic factor deficiency

Organism: Homo sapiens
Source: Harmonizome dataset Reactome Pathways 2014
Set type: pathway

Genes (87):
AASDHPPT ABCC1 ABCD4 ACACA ACACB ACP5 AMN AOX1 BTD CBLIF CD320 COASY CTRB1 CTRB2 CUBN CYB5A CYB5R3 CYP8B1 DHFR DHFR2 ENPP1 FASN FLAD1 FPGS GPHN
GSTO1 GSTO2 HLCS LMBRD1 MCCC1 MCCC2 MMAA MMAB MMACHC MMADHC MMUT MOCOS MOCS1 MOCS2 MOCS3 MTHFD1 MTHFR MTR MTRR NADK NADSYN1 NAMPT NAPRT NFS1 NMNAT1
NMNAT2 NMNAT3 PANK1 PANK2 PANK3 PANK4 PC PCCA PCCB PDXK PDZD11 PNPO PPCDC PPCS PRSS1 PRSS3 PTGIS PTGS2 QPRT RFK SHMT1 SLC19A1 SLC19A2 SLC19A3 SLC23A1
SLC23A2 SLC25A16 SLC25A32 SLC2A1 SLC2A3 SLC46A1 SLC52A3 SLC5A6 TCN1 TCN2 THTPA TPK1

Link: http://www.reactome.org/PathwayBrowser/#/R-HSA-3359457
